# hsa-miR-135b-5p

Organism: Homo sapiens
Source: DIANA-TarBase v9

Targets supported by Chimeric fragments (1):
FAM171B

Targets supported by HITS-CLIP (182):
GBE1, DEPDC5, FOXJ3, PWWP2A, MARCHF8, UGT8, FGD4, GNAI2, UBQLN2, PLAGL2, AGGF1, REPS2, FZD2, ZNF221, DECR1, HCN1, NHLRC2, GNAQ, PREX2, SESN3, PPM1E, GNG3, MTMR7, INO80, SLC9A6,
CADPS, PTPMT1, ZNF443, UBR2, CCSER2, ZNF573, PCLO, RGL1, MEIS1, ENSG00000285404, CAP2, ENSG00000285238, VLDLR, HMBOX1, MAPK8, NCOA2, ADRA2A, UTRN, SMURF2, PPM1A, TEX2, RTF1, GLI2, ZNF134, FZD1,
EIF4ENIF1, KLF7, MRE11, ARSB, BTRC, ARID4A, FAM221A, ASCC2, PTPN3, PRDM8, HEATR5B, MYCBP2, ZFP37, BFAR, MTRR, TAF4, EIF5A2, RNF130, SNTB2, SLAIN2, SCG3, SCAPER, POLR3C, NEGR1, H4C16,
PRRC2B, STOM, CPLX2, TRAPPC8, CPNE2, PDSS1, ENSG00000285000, ZNF667, CLVS2, MEF2A, ATM, SH3PXD2B, PEAK1, HIPK3, ZMYM3, IPO9, MTMR1, ZCCHC24, UBAC2, TTYH2, ZNF587, OSBPL11, DOCK10, SLC39A6, ZNF711,
EHBP1, USP34, TBC1D23, RBPJ, DEPTOR, ZNF480, ADCY1, FAM161A, WBP4, UBE2J1, TUBGCP5, KCNJ2, NRXN1, HERC4, MOB4, DTX2, ZBED6, UBE3B, DENND4A, GPSM2, SEPTIN3, CDK17, ZNF699, VPS39, MAP1A,
KIF21A, CEP350, SOX13, ZBTB18, ELAVL4, AFF1, CRBN, EPB41L4A, ITPR2, SLF1, SYT4, ACVR1C, KLHL15, TRMT5, CDH13, MAPRE2, ETV6, PARN, CMTR2, VPS8, RNF217, ZKSCAN3, OSBPL6, PTK2B, BCL6,
ANKRD1, PLD6, FOCAD, PPP1R12A, KLC2, ZNF441, RAB33B, CLSTN3, SLC25A40, RNF103-CHMP3, CPEB2, ZKSCAN8, CORO2B, NRIP1, SYT1, ZNF367, ADRA1B, DDX52, RSPRY1, EPHA4, CPLX1, ZNF48, ENSG00000264187, VPS13A, ELOVL6,
PCDH7, KDM6A, CNTNAP1, ZNF445, ZNF740, ADAM10, VPS13D

Targets supported by HITS-CLIP, Luciferase Reporter Assay, PAR-CLIP (1):
- EDN1 (endothelin 1)

Targets supported by HITS-CLIP, PAR-CLIP (53):
AEBP2, AGO2, ANGEL2, ANKRD40, APP, ARHGAP29, ARID4B, ARIH1, BCL9L, CCND1, CLIP1, CPD, CREBBP, CREBRF, CYFIP1, DICER1, DST, EP300, FOXN3, H4C4, HAPSTR1, HPS3, HYCC2, INPP4A, KAT6B,
KIF3A, MAP1B, MED13L, MFHAS1, MIER3, MINK1, NF1, NFAT5, NIPBL, PANK3, PDS5B, PHLPP2, POP1, RORA, SMAD4, SP1, SUPT20H, TET2, THBS1, TMEM263, USP24, WDFY3, ZBTB39, ZMIZ1, ZNF143,
ZNF226, ZNF236, ZNF613

Targets supported by HITS-CLIP, PAR-CLIP, qCLASH (4):
- DSP (desmoplakin)
- NSD1 (nuclear receptor binding SET domain protein 1)
- TSC22D2 (TSC22 domain family member 2)
- ZNF107 (zinc finger protein 107)

Targets supported by HITS-CLIP, PAR-CLIP, qCLASH, sRNA-Seq (4):
- CCNB1 (cyclin B1)
- CLTC (clathrin heavy chain)
- HNRNPA1 (heterogeneous nuclear ribonucleoprotein A1)
- UBR4 (ubiquitin protein ligase E3 component n-recognin 4)

Targets supported by HITS-CLIP, PAR-CLIP, sRNA-Seq (41):
- ATP5MC3 (ATP synthase membrane subunit c locus 3)
- B4GALT5 (beta-1,4-galactosyltransferase 5)
- CELF1 (CUGBP Elav-like family member 1)
- CENPF (centromere protein F)
- CHD4 (chromodomain helicase DNA binding protein 4)
- CHMP3 (charged multivesicular body protein 3)
- CNOT1 (CCR4-NOT transcription complex subunit 1)
- DDX42 (DEAD-box helicase 42)
- EIF3A (eukaryotic translation initiation factor 3 subunit A)
- H2BC11 (H2B clustered histone 11)
- HNRNPA2B1 (heterogeneous nuclear ribonucleoprotein A2/B1)
- HNRNPD (heterogeneous nuclear ribonucleoprotein D)
- HSP90B1 (heat shock protein 90 beta family member 1)
- LIG1 (DNA ligase 1)
- MAZ (MYC associated zinc finger protein)
- MBNL1 (muscleblind like splicing regulator 1)
- MLEC (malectin)
- MRPS15 (mitochondrial ribosomal protein S15)
- NFE2L2 (NFE2 like bZIP transcription factor 2)
- NUFIP2 (nuclear FMR1 interacting protein 2)
- NUP153 (nucleoporin 153)
- OSBPL8 (oxysterol binding protein like 8)
- PABPC1 (poly(A) binding protein cytoplasmic 1)
- PNRC2 (proline rich nuclear receptor coactivator 2)
- PPP1CC (protein phosphatase 1 catalytic subunit gamma)
- PSMG2 (proteasome assembly chaperone 2)
- PTPN1 (protein tyrosine phosphatase non-receptor type 1)
- QARS1 (glutaminyl-tRNA synthetase 1)
- RBM25 (RNA binding motif protein 25)
- RBM28 (RNA binding motif protein 28)
- SERINC3 (serine incorporator 3)
- SNRNP200 (small nuclear ribonucleoprotein U5 subunit 200)
- SUB1 (SUB1 regulator of transcription)
- THRAP3 (thyroid hormone receptor associated protein 3)
- TIMM8A (translocase of inner mitochondrial membrane 8A)
- TNRC18 (trinucleotide repeat containing 18)
- TOMM70 (translocase of outer mitochondrial membrane 70)
- TPST2 (tyrosylprotein sulfotransferase 2)
- UQCRB (ubiquinol-cytochrome c reductase binding protein)
- VCP (valosin containing protein)
- ZNF207 (zinc finger protein 207)

Targets supported by HITS-CLIP, qCLASH (4):
ZNF302 COG5 BDP1 ZNF281

Targets supported by HITS-CLIP, sRNA-Seq (64):
ACACA, ACAT1, ACBD6, AFDN, ALDH1B1, ANXA7, AP3M1, ARPC1A, ATG3, BUB1, CAND1, CBX5, CD99, CFAP36, COPS4, CS, CSNK1G2, DDX17, EIF5, ERGIC3, ERI3, EXO1, FAR1, FGFR1OP2, GCLM,
GGNBP2, GLYR1, GRB2, HMG20A, HNRNPAB, IDI1, IPO5, IST1, KBTBD2, MARCHF6, NCOA4, NEMP1, NUP155, PCBP2, PDS5A, PIP4K2A, PJA2, PSMB3, PSMC3, PTGES3, PTPN12, QKI, RAB5A, RALBP1, RANBP9,
RHOBTB3, RPE, SGMS1, SRPK1, TM9SF3, TMEM248, TNPO1, UBA52, UCHL5, WASF2, WNK1, WRNIP1, YOD1, ZC3H11A

Targets supported by Luciferase Reporter Assay (3):
- BMPR2 (bone morphogenetic protein receptor type 2)
- TGFBR1 (transforming growth factor beta receptor 1)
- SMAD5 (SMAD family member 5)

Targets supported by Luciferase Reporter Assay, PAR-CLIP, Western Blot, qCLASH, sRNA-Seq (1):
- MYC (MYC proto-oncogene, bHLH transcription factor)

Targets supported by Luciferase Reporter Assay, qCLASH (1):
ACVR1B

Targets supported by PAR-CLIP (948):
AAR2 ABCC1 ABCF3 ABHD2 ABR ACBD5 ACTMAP ACTR5 ADAM15 ADARB1 ADCK2 ADGRB2 ADGRE2 ADIPOQ ADIRF AEN AFAP1 AFF4 AFTPH AGAP1 AGRN AHDC1 AHNAK AHNAK2 AHR
AICDA AK1 AKAP1 AKAP12 AKAP8 ALAD ALDH1A3 ALG11 ALS2 AMER1 AMOTL2 ANKHD1-EIF4EBP3 ANKLE2 ANKRD13D ANKRD22 ANKRD33B ANKRD49 ANKRD50 ANKS1A AP1S3 AP3S2 AREL1 ARFGAP1 ARFGEF1 ARHGAP17
ARHGAP31 ARHGAP32 ARHGAP45 ARHGAP5 ARHGEF10 ARHGEF7 ARID1B ARID2 ARMC5 ARRDC3 ASAH2B ASB7 ASH1L ATAD5 ATF2 ATG2A ATL1 ATP1B1 ATP2B4 ATR ATXN1L ATXN7-1 AXL B4GALNT1 BAG5
BASP1 BBC3 BBX BCAR3 BCL11A BCL7A BHLHE41 BICD2 BICDL1 BLTP1 BMF BMS1 BPNT2 BRD1 BRD2 BROX BSPRY BTAF1 BTBD3 C14orf132 C18orf32 C1orf21 C1QTNF6 C4orf46 C5orf46
C8orf58 CACNG2 CACUL1 CAMK1D CAMKK2 CAMSAP2 CAMSAP3 CASP2 CASP6 CASP7 CASZ1 CAV1 CBFA2T2 CBL CCDC117 CCDC14 CCDC174 CCDC32 CCDC88C CCM2 CCND2 CCNL1 CCNT1 CCR2 CD2BP2
CD44 CDC25B CDC42EP3 CDK13 CDK15 CDPF1 CDYL CECR2 CEL CELSR2 CENPB CENPE CEP104 CEP162 CEP164 CEP170B CERS5 CERS6 CES2 CFAP54 CFL2 CHAF1B CHD1 CHD3 CHD8
CHIC1 CHPF2 CLCN5 CLDN12 CLEC16A CLOCK CLSTN1 CLU CMYA5 CNOT4 COBL COL6A2 COPS7A CPT1B CPVL CRACDL CRAMP1 CREBZF CRIM1 CRLF3 CRYBG1 CSNK1G1 CTNS CTSF CWC25
CXXC1 CYB561D2 DAB2IP DAG1 DAXX DBNDD1 DBP DCAF1 DCAF15 DCAF5 DCBLD2 DCP2 DDR1 DDX24 DENND5A DHX16 DIDO1 DIS3L DLG1 DMPK DMXL1 DNAH1 DNAH3 DNAJC25 DNMBP
DOCK5 DOT1L DPH1 DPP8 DPY19L1 DPYSL2 DSTYK DUSP16 DVL3 DYNC1H1 DYNC2I1 DYSF ECE1 EEA1 EEF1A2 EIF3F ELF3 ELFN2 ELL ELMO2 EMP1 ENO2 ENSG00000197991 ENSG00000250644 ENSG00000251357
ENSG00000263020 ENSG00000284292 ENTPD4 EPAS1 EPB41L1 EPC2 EPDR1 EPHA2 EPHB1 EPPK1 EPS15L1 ERCC2 EREG ERI1 ESPL1 ESRP2 ETNK2 ETV5 EXD2 EXOC5 EXOC8 EXT1 EXTL3 EYA3 FAM111B
FAM117B FAM168A FAM53C FARP2 FASTKD5 FAT1 FBXO31 FBXO42 FEM1C FERMT1 FKBP14 FKBPL FLII FLNB FLVCR1 FMR1 FNBP1 FOSL2 FOXC1 FOXK1 FOXN2 FRAS1 FRK FRMD6 FUT8
FXN FZD3 GAA GALNT10 GATAD2B GBA2 GCH1 GDE1 GFM2 GGA3 GIT1 GLG1 GMFB GNG12 GNL1 GOLGB1 GOLM1 GPATCH8 GPN2 GPNMB GPR173 GRAMD1B GREB1L GRPEL2 GSK3B
GTF2H1 GTF3C1 GTPBP1 GTPBP6 GUCD1 GXYLT1 H2AC16 H2AC17 H2AC8 H2BC13 H2BC14 H2BC26 H2BC9 H4C8 HACL1 HEATR5A HELZ2 HERC2 HEXIM1 HGH1 HIF1A HIF1AN HIPK1 HIPK2 HIVEP2
HIVEP3 HLA-E HMGXB4 HOXA9 HOXB6 HRAS HS1BP3 HSPA2 HYPK ICMT IER5L IFIH1 IFIT1 IGFBP4 IGFBP7 INAFM2 INCENP ING2 INO80D INTS3 INTS5 INTS6 IPMK IQGAP3 IRF9
IRS1 ITPR3 ITPRID2 ITSN1 JADE2 KANSL1 KAT2A KCNK1 KDM2A KDM3B KDM4A KDM5B KDM6B KHNYN KIAA0232 KIDINS220 KIF13A KIF18B KIF1B KIF1C KLF5 KLHL11 KLHL21 KLHL36 KLHL8
KMT2A KMT2C KPNA1 KPNA6 KRAS KREMEN1 KRI1 KRT7 KRT76 KRT80 KRT81 LAMA5 LAMB2 LAMB3 LAMC2 LAT2 LATS1 LBHD1 LCOR LENG1 LETM1 LINGO1 LLGL2 LMLN LMX1B
LOC112694756 LOC128125822 LPCAT4 LRBA LRIG2 LRP1 LRP5 LRP6 LRRC40 LRRC8B LSG1 LTBP2 LTN1 LZTS2 MAML1 MAN1A2 MAP2K3 MAP2K4 MAP3K14 MAP3K9 MAP7D1 MAPK7 MARF1 MARVELD1 MAVS
MBD1 MBD6 MBP MBTPS2 MCAM MCOLN2 MDGA1 MDGA2 MDM2 MDN1 MED1 MED13 MED16 MEF2C MEF2D MEGF8 MELTF MET MEX3A MEX3D MFSD1 MGAT4B MGAT5 MICA MICAL3
MID1 MIDEAS MIEF1 MINDY2 MINDY4 MISP MITF MKLN1 MOAP1 MPP7 MROH1 MRPL44 MRPS5 MSL2 MTCL1 MTNAP1 MTX3 MUC5B MXI1 MYH11 MYO18A MYO1D MYO9A MYO9B MYOF
MZF1 NACC2 NAIF1 NAV1 NBL1 NCOA6 NCOA7 NCS1 NDE1 NEBL NECAP1 NEDD4L NEFL NEO1 NEXN NF2 NFKBIL1 NHLRC3 NHSL3 NID1 NIN NKRF NOM1 NOMO1 NPC1
NPR3 NR3C1 NR6A1 NRP1 NTSR1 NUAK1 OAS3 OAZ2 OBSCN OGFOD3 OLR1 OMA1 OPTN OTUD4 OXR1 PABIR1 PABPC3 PADI2 PAFAH1B1 PAK4 PALM PALM2AKAP2 PANK4 PATJ PAXBP1
PCF11 PCGF2 PCMTD2 PCNX1 PCOLCE2 PDE12 PDE4B PDP1 PDZD2 PDZD8 PEDS1 PEDS1-UBE2V1 PEG10 PEMT PEX13 PEX14 PFAS PFDN4 PGAP1 PGM1 PHAX PHC2 PHF13 PHF6 PHF8
PHLDA1 PHLDA2 PHLDB1 PHLDB2 PI4K2A PIAS4 PICK1 PIK3R2 PIKFYVE PIP4K2C PIP5K1A PIP5K1C PKD1 PKN2 PLAU PLCD3 PLCXD2 PLEC PLEKHG3 PLEKHM1 PLS1 PLS3 PLXNA1 PLXNB2 PMS1
PNPLA6 POC5 POGZ POLH POLQ POLR1B POLR2A POLR3A POLR3D POU2F1 PPAN-P2RY11 PPM1D PPP1R10 PPP1R9B PPP4R1 PPP4R3A PPRC1 PRAG1 PRDM11 PRELID3A PRKCA PRKCE PRKD2 PRKD3 PRMT2IP
PRPF38A PRR12 PRRC2A PRSS23 PRUNE1 PSEN1 PSKH1 PTDSS1 PTK7 PTPN23 PTPRF PTPRG PTPRS PURA PURB QSER1 RAB12 RAB21 RAB22A RAB3B RAB3GAP2 RANBP10 RANBP6 RAP1GAP2 RAP2B
RAPGEF6 RARA RARG RASSF8 RAVER2 RB1 RBM26 RBMS1 RCOR1 RDH10 REEP3 REV3L RFFL RFX5 RFX7 RGP1 RHBDD2 RHBDF2 RHOBTB2 RICTOR RIF1 RIN1 RLF RLIM RMND5A
RMP64 RNF103 RNF168 RNF213 RNF216 RNF38 RNFT2 RO60 ROCK2 RP2 RPP38 RPRD1B RPS6KA1 RPS6KA3 RPS6KA5 RPS6KB1 RPTOR RPUSD1 RRBP1 RREB1 RRM2 RRP15 RSRC2 RSU1 RYK
S100A10 SACS SAP130 SATB2 SBNO1 SCAMP2 SCMH1 SCML1 SCRIB SCRN1 SDC1 SDC4 SEC24A SEMA4D SEMA7A SERPINB9 SERTAD2 SESN1 SETD1A SETD2 SETD3 SETD7 SETDB1 SETX SFMBT1
SFN SFSWAP SGPP1 SH3BP4 SH3BP5 SH3KBP1 SHROOM3 SIGLEC12 SIKE1 SIM2 SIPA1 SKI SLC10A7 SLC12A4 SLC15A5 SLC16A3 SLC22A5 SLC25A25 SLC30A1 SLC35E1 SLC39A13 SLC39A9 SLC45A4 SLC6A6 SLC6A9
SLC9A3 SLCO2A1 SLCO4A1 SLF2 SMAD3 SMAD7 SMNDC1 SNAPC2 SNHG32 SNPH SNRNP48 SNTB1 SNX11 SNX13 SNX16 SNX25 SOBP SOCS6 SOCS7 SOX4 SP2 SPATA20 SPECC1L SPINT1 SPIRE2
SPRED2 SPRING1 SPRY1 SPSB2 SPTAN1 SPTLC2 SREK1 ST3GAL2 ST3GAL4 STAM STARD3 STC2 STK10 STK35 STK4 STRN STXBP1 STXBP4 SUDS3 SUFU SUN2 SURF2 SWAP70 SYAP1 SYBU
SYNPO SZT2 TAOK1 TAOK2 TAP2 TBC1D22A TBC1D5 TBK1 TEAD1 TENT4A TESK1 TFAP2A TGFBR2 TGM2 THRA THRB TIAM1 TICAM1 TIMP2 TIPARP TJP1 TLCD3A TLE3 TLR6 TMED5
TMED7-TICAM2 TMEM121B TMEM127 TMEM131 TMEM132A TMEM184A TMEM184B TMEM70 TMEM94 TNC TNFRSF10D TNFRSF21 TNIP1 TNK2 TNRC6A TNRC6B TNRC6C TOB1 TOB2 TOPBP1 TP53BP1 TP53I11 TPCN1 TPD52 TPM1
TPM2 TPRA1 TPRN TRAIP TRAM2 TRAPPC10 TRIB1 TRIM14 TRIM23 TRIM25 TRIM33 TRIM44 TRIM71 TRIM8 TRIP11 TRMT2B TRPM2 TRPM7 TRRAP TRUB1 TSC2 TSHZ3 TUBA4A TVP23A TXLNG
UBA3 UBE2Q1 UBE2R2 UBE4A UBLCP1 UBN2 UBXN2B UHMK1 UHRF2 URB2 UROS USF3 USP12 USP8 USPL1 VAMP2 VASH2 VCPIP1 VGLL4 VMA12 VPS26C VTI1B VWA5B2 WAPL WASF1
WDR45B WIZ WNK2 WNT2 WWC1 XAB2 XPNPEP3 XPO4 XRRA1 YAP1 YBX2 YEATS2 YLPM1 YTHDC1 YTHDF3 ZBTB1 ZBTB14 ZBTB17 ZBTB2 ZBTB20 ZBTB21 ZBTB34 ZBTB35 ZBTB38 ZBTB44
ZC3H13 ZC3H6 ZDHHC16 ZDHHC18 ZFHX3 ZFP1 ZFP36 ZFP36L2 ZIC2 ZKSCAN1 ZMYM2 ZMYND11 ZNF12 ZNF142 ZNF180 ZNF200 ZNF217 ZNF224 ZNF264 ZNF318 ZNF335 ZNF407 ZNF408 ZNF430 ZNF431
ZNF436 ZNF440 ZNF462 ZNF484 ZNF502 ZNF513 ZNF518B ZNF532 ZNF574 ZNF592 ZNF700 ZNF704 ZNF721 ZNF770 ZNF805 ZNF808 ZNF829 ZNFX1 ZNRF3 ZSCAN22 ZSWIM6 ZXDB ZZZ3

Targets supported by PAR-CLIP, Western Blot, qPCR, sRNA-Seq (1):
- MKI67 (marker of proliferation Ki-67)

Targets supported by PAR-CLIP, qCLASH (16):
ZNF292 ZNF654 WASL SORL1 ITGA6 SMG1 RASL11B SEPTIN10 TBC1D4 BTG2 DOCK9 TSPAN5 SSH1 HOXA10 STYX KAT6A

Targets supported by PAR-CLIP, qCLASH, sRNA-Seq (19):
- ATL2 (atlastin GTPase 2)
- GFPT1 (glutamine--fructose-6-phosphate transaminase 1)
- TXNRD1 (thioredoxin reductase 1)
- CNIH1 (cornichon family member 1)
- ABL1 (ABL proto-oncogene 1, non-receptor tyrosine kinase)
- SERBP1 (SERPINE1 mRNA binding protein 1)
- SMARCA5 (SNF2 related chromatin remodeling ATPase 5)
- LARP4 (La ribonucleoprotein 4)
- HSPA9 (heat shock protein family A (Hsp70) member 9)
- KRT18 (keratin 18)
- EEF2 (eukaryotic translation elongation factor 2)
- MT-ND4 (mitochondrially encoded NADH dehydrogenase 4)
- VIRMA (vir like m6A methyltransferase associated)
- HSPA8 (heat shock protein family A (Hsp70) member 8)
- MKNK2 (MAPK interacting serine/threonine kinase 2)
- PSAP (prosaposin)
- NUP210 (nucleoporin 210)
- RPS3A (ribosomal protein S3A)
- HSP90AA1 (heat shock protein 90 alpha family class A member 1)

Targets supported by PAR-CLIP, sRNA-Seq (698):
CCT4, PRPF31, TYK2, THOC7, LUC7L2, PPP2R1B, RPS6, BSG, SAR1B, BCR, GPI, RPL14, MLXIP, RNF34, WBP11, USP1, RPL36AL, CLCN3, PTPRA, TEX261, ADNP, INTS1, CMIP, ARHGEF2, MRPL40,
DDX6, TCERG1, PSAT1, CDC25A, HSPD1, DKC1, CSDE1, HNRNPLL, EBNA1BP2, HAT1, ACTN4, EDC4, CDK4, NDUFS1, SDC3, SHISA5, ZFR, EXOSC10, NCOR1, NDUFB9, CPSF6, XRCC5, PPP6R3, MRPS9, MAT2A,
TRIAP1, MCM8, TMEM165, BUB3, TMBIM6, MAF1, MOGS, CRTAP, SGTA, MOB1B, EEF1G, MYL12A, BAX, STRN4, PCBP1, NUP54, ATP5PO, NOP56, RBM22, MAPRE1, MRPS2, PSME3, UBTF, SRRM2, NABP2,
RABEPK, SIN3A, MACROH2A1, CNPPD1, PTPN11, AIP, SLC7A1, CPSF4, ATP5F1B, DCAF8, TMED2, DYNC1LI1, BRD4, MED15, RBM14, AKIRIN1, CEP85, FASN, TRIB2, STIP1, MARCKSL1, DNAJC2, PRRC2C, TRA2B, POLDIP3,
ZC3H14, DCAF7, MT-ND5, FTSJ3, HSPA5, GNB2, ANP32E, SUPT6H, MACF1, HMGA1, EGLN2, USP22, SEC61A1, LMNB2, TRAF4, CTNNB1, ACTG1, JPT2, APEH, SUPT5H, MPRIP, BCL2L12, DNAJB1, GTF3C5, PNISR,
AARS1, CTSA, TOP3B, RPL10, TALDO1, RBM5, PEF1, RPA1, FOXK2, ADAR, PRDX2, RPL11, SRSF2, DDX49, APMAP, PRC1, RBBP7, TRIP13, SCAF4, PPP1R15A, RCC1, SESN2, ADRM1, CCT3, MAP4K4,
PCNP, MARCHF7, ACTN1, GSE1, MRPL19, ARPC2, ENSA, MAPK1, HUWE1, HYOU1, AMOTL1, PDIA4, RPN1, CSK, HNRNPR, EIF4A3, PREPL, DNAJA1, ACLY, ATN1, NFYC, RPA2, DNMT1, RPLP0, TCF3,
GDI2, RPS9, PSMA7, PRPF3, ZNF385A, CTNND1, PRMT5, C6orf89, NET1, RPL4, AK2, BCL7C, H2BC12, YWHAZ, POP7, ETF1, AP2B1, MCM3, CDC27, AP3S1, CSE1L, ATP2A2, NMT1, UFD1, HCFC1,
LARP1, PSMB1, VTA1, TOP2A, YWHAG, EWSR1, UBE4B, TSR1, ATP5MC2, PRMT1, TMEM63B, ALKBH5, TXNIP, RPL26, JPT1, MCM2, SRRM1, KMT2D, ACO2, GNB1, WDR82, MDH2, MYH10, MCM4, CCAR2,
RPN2, ASF1A, CPSF1, ABCF2, UQCRC2, GPAA1, NUCKS1, ARMC1, POLDIP2, HHEX, LCP1, CCNI, ARHGEF12, SF3B3, RIOK1, CNBP, PSMA2, RUVBL1, STAU1, BUB1B, RBCK1, SNRPB2, RAB5C, FN1, KHDC4,
ZDHHC5, ANXA1, AP2M1, SSBP3, SRRT, IQGAP1, ADGRE5, FBXO9, FBL, EXT2, CCAR1, LUC7L3, NPLOC4, CLNS1A, PRCC, CHERP, SEC24C, CNPY3, PXN, LDB1, SRSF4, RPS6KB2, ENO1, RNF40, TBL1XR1,
SPTBN1, TUBB, NDC1, KIAA2013, OSBP, RRM1, H3-3B, CAPN2, UBA1, MRPL10, CFL1, CKB, HIC2, FARSA, ARHGDIA, ARF3, NCOR2, CALM1, G3BP2, UBE3A, RBBP4, UBE2I, TUBB2A, NOC2L, METTL21A,
LRRFIP2, YWHAQ, ZNF609, DDX23, EXOC4, KRIT1, SF1, SMG5, RPL23, LEO1, GALNT2, TLN1, NONO, ANLN, RFC1, TUBB4B, PPIL4, GRN, PKM, CDK12, PRPSAP1, GLS, NFE2L1, CNIH4, RAD54L,
STAG2, TM2D1, ADD1, EPRS1, BTF3, RPLP2, TRIM28, EIF4A1, NCAPD2, ZDHHC8, ATAD2, MFAP1, PFDN2, PHB2, TCEAL9, WDR13, PHGDH, GAPVD1, SMC3, TMEM97, PPP2R5D, CABIN1, RANBP2, NAP1L4, YTHDF1,
NUSAP1, EIF5A, RBM12, PSMD2, DHCR24, ELOA, UGP2, MSN, ARID3A, CDC37, CCND3, WEE1, ACIN1, EIF3D, MEPCE, RTL8C, GNAS, SNX6, MRPS7, MTDH, DHX9, C14orf119, TKT, HDAC1, RPL31,
TSC22D4, GCN1, ATP13A3, RPL3, VCL, CBFA2T3, TOP1, NOL10, PSMB4, SDHA, EIF4E2, BPTF, RAB5B, PCNA, YWHAH, GOLGA2, ZDHHC3, MBD3, UBN1, DDX10, NUDT3, HDLBP, KIF5B, EIF3B, RIC8A,
MCM10, THUMPD3, VPS51, CDCA5, RAF1, ILF3, CORO1C, IRAK1, PI4KA, SUPT16H, YARS1, SZRD1, PRDX6, XRCC3, TRIR, BAP1, CAVIN1, TSLIG3A, HECTD1, SSX2IP, PRKDC, MRPS34, DDRGK1, KHSRP, EGR1,
DDX39A, SH3GL1, RPL19, CBLL1, PELP1, RBM23, RTRAF, FLNC, MYO19, OGT, HEATR1, RPL38, NAT10, OTUD5, ACTB, ANKRD11, THOC3, KMT5A, LRRFIP1, LANCL1, SF3A1, BAZ1B, IPO7, EIF4B, THAP4,
POLD2, C9orf78, MAPK6, P4HB, ASPH, MTPN, EXOSC4, RAB8A, PPM1G, SF3A3, SINHCAF, ODC1, CDC123, DNAJC9, ADISSP, MID1IP1, CCDC86, SLC25A5, GRK2, SMC1A, MCM5, G3BP1, UPF1, PCM1, SETD5,
DSG2, BUD31, UQCRC1, ARF1, PKN1, PIEZO1, ITGB1, MRPS12, DHX30, LRRC8D, RAB11A, HNRNPL, IGF2BP1, CUL2, KAT5, PITPNB, SF3B2, SAMD4B, RABL6, PSIP1, CHP1, NUP205, LAMTOR2, COTL1, SET,
TCF12, ZC3H15, PPAN, CLUH, KLF3, PAFAH1B2, FAM120A, H2BC4, SON, KSR1, ZNF24, CSTB, MRPS30, GOT2, XPO7, H2BC5, PHF23, MYH9, CUX1, TECR, HAX1, COPS7B, RFC4, ARID1A, PGD,
CLINT1, FDXR, ESRRA, NXF1, ERVK3-1, ARCN1, SLC25A6, SRSF1, RACGAP1, SQSTM1, SARS1, RAPGEF1, TTLL12, YTHDF2, STT3B, C6orf62, MAPK1IP1L, FLNA, USP7, DDX3X, VAPA, SF3B4, PEX19, AKAP8L, ATXN2L,
DSTN, SLC35A2, VARS1, SSU72, ANKHD1, RNF4, WDR43, MRFAP1L1, CTDSP2, CSNK1E, DNAAF5, SPTLC1, CRKL, NOLC1, H1-2, BZW2, XRCC6, TFPI, NT5DC2, EPHB4, MRPS18A, RAD23B, SCNM1, PRPF19, COPS3,
NACA, STARD7, AP3D1, USP39, NDUFS4, TLE5, DTL, UBE2V2, FADS2, MLX, ILF2, CYRIB, RPL35A, SMPD4, IARS1, RNF126, MAP4, YY1, NOP16, GGPS1, PPP1CA, EIF4G2, ATP5F1A, DVL1, SCYL1,
NUCLEOLIN, CTPS1, CUEDC2, SEC14L1, XPO5, ANKRD17, PRPF8, NOSIP, HSP90AB1, MAD2L1BP, BLTP2, CAPNS1, DNMT3B, HNRNPUL2, HMGCS1, TBCD, XPR1, ERF, RBBP6, BYSL, KRT19, WDR1, SMARCA4, HNRNPUL1, SNW1,
IGF2BP3, AP1B1, ATP6V0E1, MAP1LC3B, HNRNPM, SCAF1, TES, IMMT, SNRNP70, XPO6, DNM2, RBM38, INPPL1, PSMB5, EIF3I, ANP32A, MYBBP1A, KMT2E, KPNB1, RAB11FIP1, SSRP1, PBK, TSN, GHITM, XBP1,
ODF2, COPZ1, PTTG1IP, YWHAE, OXSR1, NQO1, RACK1, DROSHA, AMZ2, LSM14B, PRKCSH, VMP1, SEPTIN2, COXFA4, AVL9, TRAP1, MCM6, AATF, SNRPD1, RPF2, DDX39B, APEX1, RPL23A, PDHB, MATR3,
PSMD6, LSR, USP10, ANXA5, RAD21, LDLR, PUM2, LRRC59, EIF2S3, HNRNPU, CYB5R3, NRAS, HDGF, TXLNA, ARF6, SNAP29, NCBP2, GTPBP2, PSMD3, SEC11C, NUP62, CHCHD3, LRRC41

Targets supported by qCLASH (104):
CNOT9, RPL41, RPS24, ERH, EFCAB14, CXCL5, CCDC9B, RALGAPA2, ANP32B, HSPA4, RTKN, ZNF184, SLC4A1AP, ASB9, DBR1, SHCBP1, GLOD4, LRPPRC, STX8, SNRPC, SLC49A4, ACTR3B, PRKAR2A, SCD, TMF1,
PTBP3, PPARGC1B, MALL, FKBP4, DDI2, RPS23, MED19, RAB6A, PERP, IRAK3, YKT6, CFAP298, TF, INSR, SMN2, MT-CO1, FOSB, HIC1, RNF43, TARBP2, EIF2A, ZNF181, ATP1A1, CDCA7, ARMC8,
KDELR1, PSMD13, MT-ATP6, SLC25A13, NT5DC1, AREG, ATL3, CDC5L, NAA15, DGCR2, UBR3, TYMS, ENSG00000283321, TMEM183A, PPP1R12C, DNAJC10, FLAD1, RAB3GAP1, BLVRB, GOLGA4, EPM2AIP1, PEPD, SENP2, HELLS, SYNRG,
H1-0, EPS15, CDC50B, MYCBP, CAMK2D, PPP1R21, CRLS1, FOS, BMAL2, VEZT, SBDS, TPP1, ZNF92, STX12, ZNF101, SNX27, MT-ND4L, SRPRA, ARPC3, GALNT15, PDIA3, SEPTIN9, MT-ND2, RPL7L1, FAM91A1,
RAC1, EPHB2, EEF1B2, RPL13A
